# cytoplasmic stress granule

Organism: Homo sapiens
Source: Harmonizome dataset GO Cellular Component Annotations 2015
Set type: cellular component

A dense aggregation in the cytosol composed of proteins and RNAs that appear when the cell is under stress. (Gene Ontology, GO_0010494)

Genes (31):
- ATXN2L (ataxin 2 like)
- LARP4B (La ribonucleoprotein 4B)
- EIF2S1 (eukaryotic translation initiation factor 2 subunit alpha)
- DDX1 (DEAD-box helicase 1)
- GRB7 (growth factor receptor bound protein 7)
- MBNL1 (muscleblind like splicing regulator 1)
- RBM4 (RNA binding motif protein 4)
- YBX1 (Y-box binding protein 1)
- CIRBP (cold inducible RNA binding protein)
- KHSRP (KH-type splicing regulatory protein)
- DDX3X (DEAD-box helicase 3 X-linked)
- TIAL1 (TIA1 cytotoxic granule associated RNA binding protein like 1)
- IGF2BP1 (insulin like growth factor 2 mRNA binding protein 1)
- PUM2 (pumilio RNA binding family member 2)
- PABPC4 (poly(A) binding protein cytoplasmic 4)
- FMR1 (fragile X messenger ribonucleoprotein 1)
- CAPRIN1 (cell cycle associated protein 1)
- OGFOD1 (2-oxoglutarate and iron dependent oxygenase domain containing 1)
- TIA1 (TIA1 cytotoxic granule associated RNA binding protein)
- NANOS3 (nanos C2HC-type zinc finger 3)
- DDX6 (DEAD-box helicase 6)
- PQBP1 (polyglutamine binding protein 1)
- STAU1 (staufen double-stranded RNA binding protein 1)
- ZFP36 (ZFP36 zinc finger CCCH-type)
- EIF4E (eukaryotic translation initiation factor 4E)
- ATXN2 (ataxin 2)
- RC3H1 (ring finger and CCCH-type domains 1)
- PABPC1 (poly(A) binding protein cytoplasmic 1)
- LIN28A (lin-28 RNA binding posttranscriptional regulator A)
- G3BP1 (G3BP stress granule assembly factor 1)
- LSM14A (LSM14A mRNA processing body assembly factor)

Link: http://amigo.geneontology.org/amigo/term/GO:0010494
